Organism: Bos taurus
Source: Gene Ontology annotations
Aspect: biological process
Evidence codes: IEA electronic annotation

Genes annotated directly (1):
- ANKH (ANKH inorganic pyrophosphate transport regulator): involved in, IEA

GO term: inhibition of non-skeletal tissue mineralization
A homeostatic process involved in the maintenance of non-mineral tissue, by preventing mineralization of non-skeletal tissue.
Identifier: GO:0140928
Parent terms: is a tissue homeostasis
